Organism: Rattus norvegicus
Source: Rat Genome Database Pathway Ontology annotations
Evidence codes: ISO sequence orthology

Genes annotated directly: ISO from SMPDB (17):
- Nanp (N-acetylneuraminic acid phosphatase)
- Npl (N-acetylneuraminate pyruvate lyase)
- Hk1 (hexokinase 1)
- Slc17a5 (solute carrier family 17 member 5)
- Gne (glucosamine (UDP-N-acetyl)-2-epimerase/N-acetylmannosamine kinase)
- Gfpt1 (glutamine fructose-6-phosphate transaminase 1)
- Cmas (cytidine monophosphate N-acetylneuraminic acid synthetase)
- Renbp (renin binding protein)
- Hexa (hexosaminidase subunit alpha)
- Amdhd2 (amidohydrolase domain containing 2)
- Pgm3 (phosphoglucomutase 3)
- Chit1 (chitinase 1)
- Uap1 (UDP-N-acetylglucosamine pyrophosphorylase 1)
- Nagk (N-acetylglucosamine kinase)
- Gnpnat1 (glucosamine-phosphate N-acetyltransferase 1)
- Gnpda1 (glucosamine-6-phosphate deaminase 1)
- Nans (N-acetylneuraminate synthase)

Pathway: sialic acid storage disease pathway
Autosomal recessive neurodegenrative disorder resulting from alterations in lysosomal membrane transport due to defects in the SLC17A5 gene.
Identifier: PW:0002381
Parent terms: is a nervous system lysosomal storage disease pathway
Child terms with annotated genes: french type sialuria pathway (17)
